# PURA (purine rich element binding protein A)

Organism: Homo sapiens
Source: DoRothEA, low-confidence levels D and E
Confidence scale: A (highest, curated) to E (lowest, predicted from motifs or co-expression)

Confidence E, negative mode of regulation (3):
- AR (androgen receptor)
- PCNA (proliferating cell nuclear antigen)
- FAS (Fas cell surface death receptor)

Confidence E, positive mode of regulation (441):
DCAF10, SMARCA2, RABL3, AMER1, CCP110, NBEAL1, CEP295, STRN, MRPS30, DNAJC24, RFC1, TAOK1, YIPF6, NUMB, MARF1, FER, GUCY1B1, SYNJ2BP, SECISBP2L, AGGF1, ZBTB38, EIF2AK2, SNX13, FAM199X, KRIT1,
SKIC3, CHM, CLOCK, RALBP1, THUMPD1, RAB3GAP2, PPP2R5E, NEK7, ZNF280D, HERC3, GIT2, CHIC1, ZNF664, BRD3, FAN1, BPTF, HUS1, RO60, ATXN2, TRIM4, EXOC2, MYO9A, QSER1, PSIP1, ZDHHC20,
BICD2, EMSY, KLHL28, TOGARAM1, COG6, HELZ, NAPEPLD, ZDHHC2, RAB3GAP1, TCEA1, GGCX, PBRM1, NFAT5, USP37, MGA, SGMS1, CDC73, KIDINS220, TSLIG2, AGO1, MAN1A2, RPAP2, RPRD2, RBBP5, ATXN7L3B,
RBM12B, CPSF6, ZXDA, GXYLT1, LYSMD3, PCDHGB6, ZNF283, LRRC58, NF1, PLEKHM3, ZFP62, RNF214, LIG4, BBX, AKTIP, MSL2, SPAST, NSD3, APPL1, MPHOSPH8, FAM149B1, XIAP, MOB1A, TRMT1L, WDR82,
BLTP1, ZNF322, SP4, ALG10, PPP1R3D, C5orf24, BMI1, AKAP11, TP53BP1, PAPOLG, TRPM7, ANKRD27, PUM2, MBD5, LYRM7, LANCL1, ZBTB1, ZFR, MAP3K4, DNAJC13, ICE2, ZSCAN20, MBLAC2, ZNF250, RPE,
ZBTB11, CDKN2AIP, TRIM44, SLC30A4, CAND1, PHF6, FBXL4, BAG4, SERTAD2, HACD2, CBL, RNF169, SEPTIN7, ANKRD40, INTS8, CERT1, TRIM32, NCOA2, KLHL9, CAPN7, ANKRD50, RNF111, PTAR1, WASL, ZMYND11,
PPP4R3B, TRIP11, ASH1L, TTC33, MEAF6, SMIM13, FAM168A, CLCC1, CBX1, ZNF24, PDS5A, GCC2, ATF2, RCHY1, ERBB2, NEK4, SNX27, ZBTB26, WASHC4, ZNF891, DYNC1LI2, POLK, RAD21, USP28, ERCC6,
CRBN, DNAL1, DDX6, PPIG, PCNX4, CAPRIN1, SPOP, DCAF7, GTF2I, ATRX, SNRNP48, FMR1, APOOL, SLAIN2, ARNT, EP300, RIC8B, UCHL5, ZNF510, ZNF770, CREB1, BOD1L1, COG5, FRS2, UBN2,
ANKRD46, ZBTB44, UHMK1, NIN, ANKRD17, SMARCA5, SHPRH, PHF2, FAM20B, MFAP3, DBT, CILK1, PCMTD1, ZNF573, AFTPH, ZNF654, CASP8AP2, WDR47, PHF3, ZNF585A, LRP6, MIA3, MID2, NHLRC2, SCAMP1,
PLPBP, GKAP1, STXBP4, EXD2, FAM8A1, STAU2, ZC3H14, KANSL1L, THAP2, CDK6, TMEM106B, LCORL, TRIM23, STAG2, ZNF626, YIPF4, NIPBL, BDP1, HOOK3, SUPT20H, RIMOC1, ATF7IP, ZBED6, HP1BP3, CYP2U1,
ZZZ3, KMT2C, ATF7, SMAD5, SYDE2, RNF38, TOPORS, EPC2, MTNAP1, ATM, ZBTB41, NAA30, RBM41, DNAJC21, ZNF570, TGOLN2, PCM1, ZNF623, CNOT4, GDAP2, CEP97, BAZ1B, UBE3A, HEATR5A, CTCF,
GMCL1, TNPO1, STX7, TCAF1, CRKL, RSRC1, REST, ZNF318, GAB1, DIPK2A, TSHZ1, ZHX1, ARMCX3, ATP11B, RNF20, ALMS1, EFCAB14, ZBTB37, SMAD2, DOCK7, IPO8, TRAF6, PIK3R4, SACM1L, WDR7,
GOPC, XPO7, FBXO11, PKN2, NR3C1, SOCS5, GABPA, TCF12, LYST, VPS13C, SLC25A30, ANKIB1, RBM18, LMBRD2, KBTBD6, BICRAL, ARL10, PABIR1, RDX, ARL14EP, NEDD4, VGLL4, ARSK, TTBK2, LZIC,
ATF1, MINDY2, NCOR1, MPDZ, SCAF11, ZNF148, ABI2, PURB, RAB23, ZFYVE9, CAMSAP2, RB1, VEZF1, MIER3, BBS10, ARHGAP5, ZBTB33, UPF2, SPIN1, ZBTB10, API5, SPIN3, APPBP2, LMBR1, ASXL2,
LGR4, LCA5, NCOA6, MTX3, TSLIG3B, MRPL42, KIF27, CPNE3, SETD2, GPATCH11, WDFY3, ROCK2, ZNF852, ZNF644, SOS1, KLHL7, USF3, CEP104, C11orf58, PEG3, ZNF780B, IGIP, THAP6, TMOD2, ZFP14,
LNPEP, UBP1, ZNF420, STAG1, MIB1, ZFYVE16, RABGAP1, ATP7A, KIF3A, PHIP, NUDT21, PHC3, BRD10, CDKL5, HPS3, FXR1, CHML, FGFR1OP2, MED21, NEK9, SNAPC3, THAP1, RYK, STX17, ZEB2,
ARL5A, DENND4C, CUL5, ZNF260, AEBP2, UTP14C, GTF2A1, LCLAT1, USP34, GOLM2, UBQLN2, MAP9, TAB2, ACVR2B, SLC25A53, SPOPL, LSM14A, RBL2, LATS1, RAB11FIP2, MIGA1, ZNF615, BTBD7, USO1, DCAF17,
PCDHGA2, BBS7, ZNF181, CGGBP1, KLHL20, DNAJB14, RSF1, PREPL, FZD3, DPY19L4, EXOC5, PTGR3, NEDD1, ZNF677, GPRASP3, RAB33B
